8-bromocyclic GMP
Homo sapiens, Harmonizome dataset CTD Gene-Chemical Interactions

Link: http://ctdbase.org/detail.go?type=chem&acc=C016276
Set type: chemical
Association: gene-chemical associations by manual literature curation
Measurement: association by literature curation

Genes (21):
- ARHGEF17 (Rho guanine nucleotide exchange factor 17)
- CASP3 (caspase 3)
- COX4I1 (cytochrome c oxidase subunit 4I1)
- EDN1 (endothelin 1)
- EDN3 (endothelin 3)
- EDNRB (endothelin receptor type B)
- HMOX1 (heme oxygenase 1)
- IL1B (interleukin 1 beta)
- NDUFB8 (NADH:ubiquinone oxidoreductase subunit B8)
- NFATC1 (nuclear factor of activated T cells 1)
- PDE5A (phosphodiesterase 5A)
- PRKG1 (protein kinase cGMP-dependent 1)
- SCNN1B (sodium channel epithelial 1 subunit beta)
- SOD2 (superoxide dismutase 2)
- SPP1 (secreted phosphoprotein 1)
- SRF (serum response factor)
- TH (tyrosine hydroxylase)
- TNF (tumor necrosis factor)
- TP53 (tumor protein p53)
- TRPC6 (transient receptor potential cation channel subfamily C member 6)
- UQCRC1 (ubiquinol-cytochrome c reductase core protein 1)
